Organism: Homo sapiens
Source: Enrichr library lncHUB lncRNA Co-Expression
Set type: genes whose expression correlates most with the named gene across public RNA-seq samples
Resource: https://amp.pharm.mssm.edu/lnchub/

Genes (100):
- ACAT1 (acetyl-CoA acetyltransferase 1)
- ACSS3 (acyl-CoA synthetase short chain family member 3)
- AMPD3 (adenosine monophosphate deaminase 3)
- ARL6 (ARF like GTPase 6)
- ATP6AP2 (ATPase H+ transporting accessory protein 2)
- ATP6V0A4 (ATPase H+ transporting V0 subunit a4)
- ATP6V0C (ATPase H+ transporting V0 subunit c)
- ATP6V0D2 (ATPase H+ transporting V0 subunit d2)
- ATP6V1A (ATPase H+ transporting V1 subunit A)
- ATP6V1B1 (ATPase H+ transporting V1 subunit B1)
- ATP6V1D (ATPase H+ transporting V1 subunit D)
- ATP6V1G3 (ATPase H+ transporting V1 subunit G3)
- AVPR1A (arginine vasopressin receptor 1A)
- BSND (barttin CLCNK type accessory subunit beta)
- CA12 (carbonic anhydrase 12)
- CKMT2 (creatine kinase, mitochondrial 2)
- CLCNKB (chloride voltage-gated channel Kb)
- CLDN8 (claudin 8)
- CLNK (cytokine dependent hematopoietic cell linker)
- CNTNAP5 (contactin associated protein family member 5)
- CR1L (complement C3b/C4b receptor 1 like)
- DAB2IP (DAB2 interacting protein)
- DEFB1 (defensin beta 1)
- DMRT2 (doublesex and mab-3 related transcription factor 2)
- DUSP15 (dual specificity phosphatase 15)
- ERP27 (endoplasmic reticulum protein 27)
- EVI5L (ecotropic viral integration site 5 like)
- FOXI1 (forkhead box I1)
- FOXI2 (forkhead box I2)
- GABARAPL1 (GABA type A receptor associated protein like 1)
- GALNT17 (polypeptide N-acetylgalactosaminyltransferase 17)
- GCOM1 (GCOM1, MYZAP-POLR2M combined locus)
- GPRC6A (G protein-coupled receptor class C group 6 member A)
- HCN2 (hyperpolarization activated cyclic nucleotide gated potassium and sodium channel 2)
- HEPACAM2 (HEPACAM family member 2)
- HSD11B2 (hydroxysteroid 11-beta dehydrogenase 2)
- INPP5J (inositol polyphosphate-5-phosphatase J)
- INSYN1 (inhibitory synaptic factor 1)
- KATNAL2 (katanin catalytic subunit A1 like 2)
- KIF13B (kinesin family member 13B)
- KIF21A (kinesin family member 21A)
- KLHL3 (kelch like family member 3)
- KLK15 (kallikrein related peptidase 15)
- KRTAP5-8 (keratin associated protein 5-8)
- LAMB4 (laminin subunit beta 4)
- LIN7A (lin-7 cell polarity scaffold A)
- LOC107983987 (small integral membrane protein 34B)
- LRIT3 (leucine rich repeat, Ig-like and transmembrane domains 3)
- LRRC14B (leucine rich repeat containing 14B)
- MOB1B (MOB kinase activator 1B)
- MUC20 (mucin 20, cell surface associated)
- MYO1H (myosin IH)
- MYRIP (myosin VIIA and Rab interacting protein)
- MYZAP (myocardial zonula adherens protein)
- NKX6-1 (NK6 homeobox 1)
- NNT (nicotinamide nucleotide transhydrogenase)
- NRG2 (neuregulin 2)
- NSUN7 (NOP2/Sun RNA methyltransferase family member 7)
- ODAD3 (outer dynein arm docking complex subunit 3)
- OGDHL (oxoglutarate dehydrogenase L)
- OR1L8 (olfactory receptor family 1 subfamily L member 8)
- OXCT1 (3-oxoacid CoA-transferase 1)
- OXGR1 (oxoglutarate receptor 1)
- PACRG (parkin coregulated)
- PLA2G4F (phospholipase A2 group IVF)
- PLCG2 (phospholipase C gamma 2)
- PLCL2 (phospholipase C like 2)
- PPARGC1A (PPARG coactivator 1 alpha)
- PRDM4 (PR/SET domain 4)
- PRKAG2 (protein kinase AMP-activated non-catalytic subunit gamma 2)
- PVALB (parvalbumin)
- PXK (PX domain containing serine/threonine kinase like)
- RCAN2 (regulator of calcineurin 2)
- RHBG (Rh family B glycoprotein)
- RNF152 (ring finger protein 152)
- RTP2 (receptor transporter protein 2)
- SCIN (scinderin)
- SLC16A7 (solute carrier family 16 member 7)
- SLC39A13 (solute carrier family 39 member 13)
- SLC43A2 (solute carrier family 43 member 2)
- SLC4A1 (solute carrier family 4 member 1 (Diego blood group))
- SLC4A9 (solute carrier family 4 member 9)
- SMIM34 (small integral membrane protein 34)
- SMIM5 (small integral membrane protein 5)
- STAP1 (signal transducing adaptor family member 1)
- SYT17 (synaptotagmin 17)
- TANGO2 (transport and golgi organization 2 homolog)
- TBC1D1 (TBC1 domain family member 1)
- TBC1D14 (TBC1 domain family member 14)
- TFCP2L1 (transcription factor CP2 like 1)
- THSD7A (thrombospondin type 1 domain containing 7A)
- TIMD4 (T cell immunoglobulin and mucin domain containing 4)
- TMEM116 (transmembrane protein 116)
- TMEM213 (transmembrane protein 213)
- TMEM255A (transmembrane protein 255A)
- TMEM38A (transmembrane protein 38A)
- TMEM61 (transmembrane protein 61)
- TRIM50 (tripartite motif containing 50)
- TSPAN5 (tetraspanin 5)
- ZDHHC23 (zDHHC palmitoyltransferase 23)

Set: LINC00588
